Organism: Drosophila melanogaster
Source: FlyBase gene groups

Unclassified protein serine/threonine phosphatases (STP-U) (4):
Pgam5-2, Pgam5, Ssu72, CG34183

Ctd family protein serine/threonine phosphatases (CTD) (9):
- CG12078 (uncharacterized protein)
- CG8584 (uncharacterized protein)
- Dd (Dullard)
- Fcp1 (TFIIF-interacting CTD phosphatase)
- hzg (herzog)
- ttm2 (tiny tim 2)
- ttm3 (tiny tim 3)
- ttm50 (tiny tim 50)
- Ublcp1 (Ubiquitin-like domain-containing C-terminal domain phosphatase 1)

Ppp family protein serine/threonine phosphatases (PPP) (19):
Pp2B-14D, PpY-55A, PpV, Pp4-19C, CanA1, mts, PpD6, Pp1alpha-96A, PpD3, CG11597, CanA-14F, Pp1-Y2, Pp1-13C, PpD5, rdgC, flw, Pp1-87B, Pp1-Y1, PpN58A

Ppm family protein serine/threonine phosphatases (PPM) (15):
alph CG10376 CG10417 CG12091 CG15035 CG17598 CG17746 CG7115 fig Mppe Nil Pdp Phlpp Pp2C1 Ppm1

Gene group: Protein serine/threonine phosphatases (STP)
Identifier: FBgg0000266
Parent terms: subgroup of Protein phosphatases (PPASE)
Child terms with annotated genes: Unclassified protein serine/threonine phosphatases (STP-U) (4); Ctd family protein serine/threonine phosphatases (CTD) (9); Ppp family protein serine/threonine phosphatases (PPP) (19); Ppm family protein serine/threonine phosphatases (PPM) (15)
